Set: death receptor activity
Species: Homo sapiens
Database: Harmonizome dataset GO Molecular Function Annotations 2025
Description: Combining with an extracellular messenger (called a death ligand), and transmitting the signal from one side of the plasma membrane to the other to initiate apoptotic or necrotic cell death. (Gene Ontology, GO_0005035)
Link: http://amigo.geneontology.org/amigo/term/GO:0005035
Set type: molecular function
Association: gene-molecular function associations from curated gene annotations
Measurement: association by literature curation

Genes (12):
- EDA2R (ectodysplasin A2 receptor)
- TNFRSF1B (TNF receptor superfamily member 1B)
- TNFRSF1A (TNF receptor superfamily member 1A)
- TNFRSF19 (TNF receptor superfamily member 19)
- TNFRSF10A (TNF receptor superfamily member 10a)
- TNFRSF25 (TNF receptor superfamily member 25)
- TNFRSF10B (TNF receptor superfamily member 10b)
- NGFR (nerve growth factor receptor)
- FASN (fatty acid synthase)
- TNFRSF11A (TNF receptor superfamily member 11a)
- TNFRSF14 (TNF receptor superfamily member 14)
- TNFRSF4 (TNF receptor superfamily member 4)
